Organism: Homo sapiens
Source: DoRothEA, low-confidence levels D and E
Confidence scale: A (highest, curated) to E (lowest, predicted from motifs or co-expression)

Confidence D, negative mode of regulation (2):
IL1B, TNFSF10

Confidence D, positive mode of regulation (9):
APP, AREG, EREG, HPGD, IFNG, IL3, PGR, PTGS2, VWF

Transcription factor: NFIL3 (nuclear factor, interleukin 3 regulated)
